amyotrophic lateral sclerosis type 24
Xenopus laevis, Alliance of Genome Resources disease annotations

An amyotrophic lateral sclerosis that is characterized by adult-onset loss of motor neurons and that has material basis in heterozygous mutation in the NEK1 gene on chromosome 4q33.

Identifier: DOID:0081378
Synonyms: ALS24; amyotrophic lateral sclerosis 24
Parent terms: is a autosomal dominant disease; is a amyotrophic lateral sclerosis
Evidence codes: IEA electronic annotation

Associated genes (2):
- nek1.L (NIMA-related kinase 1 L homeolog): implicated via orthology, IEA based on NEK1 (Hsa)
- nek1.S (NIMA-related kinase 1 S homeolog): implicated via orthology, IEA based on NEK1 (Hsa)
